FOXM1
Homo sapiens, Enrichr library Transcription Factor PPIs

Set type: proteins that physically interact with the named protein or belong to its complex

Genes (31):
ACAT1, ANKRD12, BANP, CCNB1, CCNE1, CDC25B, CDC27, CDC37, CDH1, CDK1, CDK2, CDK4, CDK6, CHEK2, CREBBP, CTNNB1, DHX29, FZR1, GSK3B, HSP90AA1, HSP90AB1, KIF20B, MAPK14, NANOG, OS9,
RB1, STAT3, SUMO2, TCF7L2, UBC, ZBTB3
